Organism: Rattus norvegicus
Source: Gene Ontology annotations
Aspect: molecular function
Evidence codes: IBA biological aspect of ancestor; IDA direct assay; IEA electronic annotation; IMP mutant phenotype; ISO sequence orthology; ISS sequence or structural similarity; TAS traceable author statement

Genes annotated directly (1):
- Ghsr: enables, TAS PMID:12045256; IMP PMID:17109695; IDA PMID:9092793; ISS; 3 more

GO term: growth hormone secretagogue receptor activity
Combining with ghrelin to initiate a change in cell activity.
Identifier: GO:0001616
Synonyms: ghrelin receptor activity
Parent terms: is a G protein-coupled receptor activity
